EOSIN
Homo sapiens, Probes & Drugs

Targets (13):
- SLC22A6 (solute carrier family 22 member 6): cellular pActivity 7.05
- KMT2A (lysine methyltransferase 2A): biochemical pActivity 6.25
- SLC22A20P (solute carrier family 22 member 20, pseudogene): cellular pActivity 5.36
- BLM (BLM RecQ like helicase): biochemical pActivity 4.8
- RMTA: cellular pActivity 6.75
- PRMT1 (protein arginine methyltransferase 1): cellular pActivity 5.85
- MEN1 (menin 1): biochemical pActivity 6.25
- RORC (RAR related orphan receptor C): biochemical pActivity 4.45
- THRB (thyroid hormone receptor beta): biochemical pActivity 4.6
- HTT (huntingtin): biochemical pActivity 5.0
- FFP: biochemical pActivity 4.18
- FBXO3 (F-box protein 3): biochemical pActivity 4.7
- RECQL (RecQ like helicase): biochemical pActivity 4.5
